Organism: Mus musculus (genes given as human orthologs)
Source: Harmonizome dataset MPO Gene-Phenotype Associations
Set type: phenotype
Association: gene-phenotype associations from phenotyping studies of knockout mice
Measurement: association by various assays depending on phenotype

Genes (5):
ROR2, DACT1, CYP26A1, SESTD1, WNT5A

Gene set: abnormal genital tubercle morphology
any structural anomaly of the embryonic anlage of the external genitalia, which emerges as paired swellings ventral to the cloacal membrane, is proposed to be derived from all three germ layers, and gives rise to the penis, clitoris, scrotum, labia, and foreskin; GT development is indistinguishable in male and female mouse embryos until approximately E16, when the urethral plate begins to be masculinized to form the penile urethra, marking the beginning of an androgen-dependent phase of sexual differentiation (Mammalian Phenotype Ontology, MP_0011771)
Link: http://www.informatics.jax.org/searches/Phat.cgi?id=MP:0011771
